Organism: Escherichia coli K-12
Source: Gene Ontology annotations
Aspect: biological process
Evidence codes: IEA electronic annotation

Genes annotated directly: involved in, IEA (4):
adeP, adeQ, ghxP, ghxQ

GO term: purine nucleobase transmembrane transport
The process in which a purine nucleobase is transported across a membrane.
Identifier: GO:1904823
Parent terms: is a purine nucleobase transport; is a purine-containing compound transmembrane transport
Child terms with annotated genes: guanine transmembrane transport (2)
